Gene set: PMC1479345__F4
Species: Homo sapiens
Database: Harmonizome dataset PFOCR Pathway Figure Associations 2023
Description: Pathway analysis (Pathway Figure Optical Character Recognition, )
Study: PMC1479345
Link: https://pfocr.wikipathways.org/figures/PMC1479345__F4.html
Set type: pathway

Genes (19):
- ABCE1 (ATP binding cassette subfamily E member 1)
- BMP2 (bone morphogenetic protein 2)
- BTK (Bruton tyrosine kinase)
- DUSP9 (dual specificity phosphatase 9)
- ELN (elastin)
- EPRS1 (glutamyl-prolyl-tRNA synthetase 1)
- FABP5 (fatty acid binding protein 5)
- G6PC1 (glucose-6-phosphatase catalytic subunit 1)
- GNAT1 (G protein subunit alpha transducin 1)
- HGF (hepatocyte growth factor)
- HOXA13 (homeobox A13)
- HPX (hemopexin)
- IGHMBP2 (immunoglobulin mu DNA binding protein 2)
- IKBKB (inhibitor of nuclear factor kappa B kinase subunit beta)
- JUN (Jun proto-oncogene, AP-1 transcription factor subunit)
- LEP (leptin)
- PCK1 (phosphoenolpyruvate carboxykinase 1)
- SNCA (synuclein alpha)
- TPSAB1 (tryptase alpha/beta 1)
